CLIP2 (Homo sapiens): relations recorded in curated interaction databases

CLIP2 interacts with APEX1 (BioGRID) [PMID 28986522]; BCAP31 (IntAct/BioGRID) [PMID 30021884]; BORCS6 (BioGRID) [PMID 33961781]; CLASP1 (BioGRID) [PMID 11290329]; CLASP2 (BioGRID/HPRD) [PMID 11290329]; COMT (BioGRID) [PMID 33961781]; DOT1L (BioGRID) [PMID 35850772]; DYNLL1 (HPRD) [PMID 14760703]; GTF3C4 (BioGRID) [PMID 33961781]; ITSN1 (IntAct/BioGRID) [PMID 22558309, 35914814]; KATNA1 (IntAct) [PMID 26929214]; KLC4 (IntAct/BioGRID) [PMID 26496610]; MAPRE1 (IntAct/BioGRID) [PMID 26496610, 35271311]; MAPT (IntAct) [PMID 26269332, 35063084]; MAX (IntAct/BioGRID) [PMID 20936779]; MSX2 (BioGRID) [PMID 35356984]; PRNP (IntAct/BioGRID) [PMID 29791485]; RAF1 (BioGRID) [PMID 36244648]; RYBP (IntAct) [PMID 34316702]; TP53 (BioGRID) [PMID 32807901]; TRIM67 (BioGRID) [PMID 36215168]; TUBA1A (IntAct) [PMID 27291054]; TUBB3 (IntAct) [PMID 27291054]; TUBB4B (BioGRID) [PMID 35271311]; VIRMA (BioGRID) [PMID 29507755].
CLIP2 interacts with VRK1 (BioGRID) [PMID 28927264]; ZRANB1 (BioGRID) [PMID 35944360].